Organism: Canis lupus familiaris
Source: Gene Ontology annotations
Aspect: biological process
Evidence codes: IEA electronic annotation

Genes annotated directly (2):
- ADD1 (adducin 1): involved in, IEA
- PTPN23 (protein tyrosine phosphatase non-receptor type 23): involved in, IEA

GO term: positive regulation of adherens junction organization
Any process that activates or increases the frequency, rate or extent of adherens junction organization.
Identifier: GO:1903393
Synonyms: positive regulation of adherens junction assembly and maintenance; positive regulation of adherens junction organisation; up regulation of adherens junction assembly and maintenance; up regulation of adherens junction organisation; up regulation of adherens junction organization; up-regulation of adherens junction assembly and maintenance
Parent terms: is a positive regulation of cellular component organization; is a regulation of adherens junction organization
Regulates: positively regulates adherens junction organization
